Organism: Caenorhabditis elegans
Source: Gene Ontology annotations
Aspect: molecular function
Evidence codes: IBA biological aspect of ancestor; IEA electronic annotation; ISS sequence or structural similarity

Genes annotated directly (1):
- nprt-1: enables, IEA; ISS; IBA

GO term: nicotinate phosphoribosyltransferase activity
Catalysis of the reaction: nicotinate + 5-phospho-alpha-D-ribose 1-diphosphate + ATP + H2O = nicotinate beta-D-ribonucleotide + ADP + phosphate + diphosphate.
Identifier: GO:0004516
Parent terms: is a ligase activity, forming carbon-nitrogen bonds
